ULIT_120, allen brain
Homo sapiens, Human Reference Atlas ASCT+B tables

Located in: cerebral cortex
Organ: allen brain
References: Siletti, Kimberly et al. 2022. "Transcriptomic diversity of cell types across the adult human brain." bioRxiv. https://doi.org/10.1101/2022.10.12.511898; https://doi.org/10.1101/2022.10.12.511898

Gene markers (4):
- GLP2R (glucagon like peptide 2 receptor)
- LINC01378 (long independently transcribed non-coding RNA 1378)
- SEMA3C (semaphorin 3C)
- TRPC6 (transient receptor potential cation channel subfamily C member 6)
